# Glyceraldehyde 3-phosphate

Organism: Homo sapiens
Source: Harmonizome dataset MW Enzyme Metabolite Associations
Set type: metabolite
Association: protein-metabolite associations from low-throughput or high-throughput metabolomics studies
Measurement: association by data aggregation

An aldotriose phosphate that is the 3-phospho derivative of glyceraldehyde. It is an important metabolic intermediate in several central metabolic pathways in all organisms. (Chemical Entities of Biological Interest Ontology, CHEBI_17138)

Genes (10):
ALDOA, ALDOB, ALDOC, DDR2, DERA, GAPDH, GAPDHS, TALDO1, TKFC, TPI1

Link: https://www.kegg.jp/entry/C00118
